Organism: Homo sapiens
Source: miEAA, HMDD precursor

microRNAs (1):
hsa-mir-21

microRNA set: Cardio-Renal Syndrome
